GO term: histone binding
Species: Arabidopsis thaliana
Database: Gene Ontology annotations
Description: Binding to a histone, any of a group of water-soluble proteins found in association with the DNA of eukaryotic or archaeal chromosomes. They are involved in the condensation and coiling of chromosomes during cell division and have also been implicated in gene regulation and DNA replication. They may be chemically modified (methylated, acetlyated and others) to regulate gene transcription.
Identifier: GO:0042393
Parent terms: is a protein binding
Aspect: molecular function
Evidence codes: EXP inferred from experiment; IBA biological aspect of ancestor; IDA direct assay; IEA electronic annotation; IPI physical interaction; ISS sequence or structural similarity

Genes annotated directly (43):
- NAP1;4 (nucleosome assembly protein1;4): enables, IDA PMID:19228338; IBA; IEA
- CYP71 (cyclophilin71): enables, IDA PMID:17704213
- AT5G63550 (DEK domain-containing chromatin associated protein): enables, ISS; IBA
- GIP2 (mitotic-spindle organizing 1B-like protein (DUF3743)): enables, IPI with HTR12 PMID:26124146
- GTE3 (global transcription factor group E3): enables, IDA PMID:18502747; IBA
- NERD (GW repeat- and PHD finger-containing protein NERD): enables, IDA PMID:22940247
- AT5G06110 (DnaJ and myb-like DNA-binding domain-containing protein): enables, IDA PMID:27630184
- NRP2 (NAP1-related protein 2): enables, IDA PMID:17122067; IBA; IEA
- AT5G46030 (transcription elongation factor-like protein): enables, IDA PMID:36627730
- AT5G46910 (Transcription factor jumonji (jmj) family protein / zinc finger (C5HC2 type) family protein): enables, IDA PMID:30899015
- OTLD1 (OTU-like cysteine protease family protein): enables, IDA PMID:21690391
- AT3G11100 (sequence-specific DNA binding transcription factor): enables, IDA PMID:28874528
- DUF6 (agenet domain protein (DOMAIN OF UNKNOWN FUNCTION 724 6)): enables, IDA PMID:36149781
- EIN2 (NRAMP metal ion transporter family protein): enables, IDA PMID:28874528
- NAP1;1 (nucleosome assembly protein1;1): enables, IDA PMID:19228338; IBA; IEA
- TSK (tetratricopeptide repeat (TPR)-containing protein): enables, IDA (has input UniProtKB:P59226) PMID:35298257; IEA
- ESC (Putative AT-hook DNA-binding family protein): enables, IPI with UniProtKB:P59169 PMID:24218605; IPI with UniProtKB:P59259 PMID:24218605; IPI with HTB1 PMID:24218605
- GIP1: enables, IPI with HTR12 PMID:26124146
- WDR5a (Transducin/WD40 repeat-like superfamily protein): enables, IDA PMID:19567704
- MMD1 (RING/FYVE/PHD zinc finger superfamily protein): enables, IDA PMID:26348709
- AT1G09060 (JmjC domain protein JMJ24): enables, IDA PMID:26979329
- NRP1: enables, IDA PMID:17122067; IDA PMID:19228338; EXP (has input RAT5; has input HTB1) PMID:33199628; IBA; 1 more
- AT3G27490 (Cysteine/Histidine-rich C1 domain family protein): enables, IDA PMID:26611158
- AT4G37210 (Tetratricopeptide repeat (TPR)-like superfamily protein): enables, IPI with AT4G40030 PMID:27402088
- ROS4 (Acyl-CoA N-acyltransferase with RING/FYVE/PHD-type zinc finger protein): enables, IDA PMID:22700931; IDA PMID:22733760
- NAP1;3 (nucleosome assembly protein 1;3): enables, IDA PMID:19228338; IBA; IEA
- AT5G16680 (RING/FYVE/PHD zinc finger superfamily protein): enables, IDA PMID:33277495
- AT3G03140 (Tudor/PWWP/MBT superfamily protein): enables, IDA PMID:29330200
- FKBP53 (FK506 BINDING PROTEIN 53): enables, IDA PMID:20142844
- EMB1135 (RING/FYVE/PHD zinc finger superfamily protein): enables, IDA PMID:27680998; IBA
- AT4G26630 (DEK domain-containing chromatin associated protein): enables, IDA PMID:25387881; IBA
- ORC1B (origin of replication complex 1B): enables, IDA PMID:26876097
- EIN3 (Ethylene insensitive 3 family protein): enables, IDA PMID:28874528
- FHA2 (SMAD/FHA domain-containing protein): enables, IDA PMID:32396248
- VIM1 (Zinc finger (C3HC4-type RING finger) family protein): enables, IPI with HTR12 PMID:17242155; IPI with UniProtKB:P59226 PMID:17242155; IPI with UniProtKB:P59259 PMID:17242155; IPI with HTB2 PMID:17242155
- AT1G09320 (agenet domain-containing protein): enables, IDA PMID:30425322
- MBD9 (methyl-CPG-binding domain 9): enables, IPI with UniProtKB:P59259 PMID:19419532; IBA
- AT3G48710 (DEK domain-containing chromatin associated protein): enables, ISS; IBA
- FAS1 (chromatin assembly factor-1 (FASCIATA1) (FAS1)): enables, ISS PMID:11163246
- NAP1;2 (nucleosome assembly protein 1;2): enables, IDA PMID:19228338; IBA; IEA
- AT3G55580 (Regulator of chromosome condensation (RCC1) family protein): enables, IDA PMID:26393916
- AT3G02890 (RING/FYVE/PHD zinc finger superfamily protein): enables, IDA PMID:33277495
- INO80 (DNA helicase INO80-like protein): enables, IDA PMID:25832737; IBA

Genes annotated directly: enables, IBA (40):
AT3G57060, AT2G37520, AT3G53680, AT1G18950, AT1G64253, MSI3, AT2G22720, NFC5, SGA2, GTB1, GTE4, AT1G17790, PKL, AT1G63210, HMG, MSI1, TAF14, FVE, ASF1B, CHR5, GAS41, AT3G50690, GTE7, AT4G37860, IMB1,
PIE1, AT5G13660, CHR4, AT5G40600, AT4G15890, AT5G59830, AT3G15120, ASG3, AT5G55660, AT1G05910, PKR2, MSI2, GTE2, AT2G27980, GTE6

Genes annotated directly: enables, IEA (10):
AL1, AL7, CHR23, AL6, AL5, AL4, AL2, SYD, ATCHR12, AL3

Genes annotated directly: enables, ISS (5):
ORTHL, VIM2, VIM3, VIM4, VIM5
